# H3K36me3 Brain Anterior Caudate

Organism: Homo sapiens
Source: Enrichr library Epigenomics Roadmap HM ChIP-seq
Set type: genes marked by a histone modification in a cell type, from ChIP-seq
Resource: http://www.roadmapepigenomics.org/

Genes (178):
MIR1197, MIR181A1, A1BG, RPL13A, ZGLP1, RASSF1, GDPD3, SNORA64, TAF10, LRWD1, MIR126, JTB, RHOF, MYH3, KCNK7, CBY3, OR1F1, MIR541, BCORL1, TMEM234, RNASEK, MIR181B1, SIPA1L2, TSTD1, ASPRV1,
HSPD1, DNLZ, FERMT3, DNASE1L2, MIR329-2, ALKBH4, MIR9-2, MRI1, IGFLR1, HSPE1, LRRC37B, CNTRL, RAB34, DPH3P1, TIPE2, ORMDL2, PIK3CB, TMEM9B, NRON, MIR153-2, MIR367, CD27, ANO2, EEF1G, PSMC3IP,
SLC5A11, SLC25A41, MIRLET7D, JMJD7-PLA2G4B, RPGRIP1L, IGFL2, CHST6, GPX2, MIR451A, PCDHGA2, MIR302B, MIR421, MIR877, TP53TG5, RRP8, DCLRE1B, MIR26B, MIR302D, EIF1AD, MIR302C, MIR34A, GDI1, MIR329-1, LXN, ENDOU,
EIF3I, PIK3C2B, MIR138-1, MIR376A1, NDUFS3, PHLPP2, KBTBD4, SF3B4, FSCN3, MIR323A, SNORD33, GJC2, MIR30C1, ZNF446, ADAM20, MIR128-2, POMGNT1, MIR135A1, SDHD, IGFL4, ZNHIT2, MIR744, CHST5, THRSP, GPN1,
CYP3A5, DQX1, MIR144, TXNL4B, MIR107, MIR195, NAV2, RPS15A, KLKB1, MIR671, MIR186, USP20, LRFN1, PLA2G4B, AGER, LAT, CCDC121, MIR3064, VSIG8, CNOT2, GNB3, DNAJB7, RPS9, KDM6B, MIR380,
PCDHGB8P, SPI1, JMJD8, MIR451B, GNG3, DENND2A, GPR146, SNORD34, POLR2C, PSMB10, TIMM8B, BANF1, SEBOX, HSPB9, PCDHGB4, OR1F2P, MVP, IQCC, LRRC37A3, MIR374B, PPOX, LRRC37A2, RNF181, HIGD1C, OR10AD1,
MYO1G, FTO, UTP14C, CATSPER3, MIR374C, ZMAT2, DPH3, APOBEC2, PDZD2, MEG8, MIR758, MGAT5, AP4B1, CYP3A43, CDK3, IGFL3, LRRC37A, UTP14A, ILK, APBA2, RPL23A, MUSTN1, ABHD16B, SARNP, PPP4C,
MIR302A, PIK3C2A, MIR127
